# Heterotaxy, Visceral

Organism: Homo sapiens
Source: Harmonizome dataset DisGeNET Gene-Disease Associations
Set type: disease
Association: gene-disease associations curated from genetic association studies
Measurement: genetic association by data aggregation from genome-wide association and other genetic association studies

Genes (42):
CASP1 BICC1 RFX3 IFT74 VPS51 ANGPT2 ACVR2B TBC1D32 CFAP53 FOXH1 CPLANE2 CEP290 ADRB2 TLR2 REN NRP1 DRC1 ODAD2 DNAH11 DEMA1 SLIT2 DNAI1 CARD16 ANKS6 MMP21
PCSK5 IGF1 DNAAF3 MAML3 CFC1B CIROZ CC2D2A ZIC3 MEGF8 WDR62 CCDC39 TMEM67 NT5C1A DNAH5 CFC1 AP1B1 PKD1L1

Link: https://www.disgenet.org/browser/0/1/0/C1415817
